Disease: Edema
Species: Homo sapiens
Database: Comparative Toxicogenomics Database
Identifier: MESH:D004487

Marker or mechanism genes (26):
- A: PMID 32937126
- AHR2: PMID 12711302
- CALCA (calcitonin related polypeptide alpha): PMID 7508328
- CASP3 (caspase 3): PMID 19874808
- CASP8 (caspase 8): PMID 19874808
- CASP9 (caspase 9): PMID 19874808
- CAT (catalase): PMID 19874808
- COL2A1 (collagen type II alpha 1 chain): PMID 25194622, 27028940, 29908986, 29935983
- CXCL8 (C-X-C motif chemokine ligand 8): PMID 19874808
- CYP1A: PMID 12711302
- GDF3 (growth differentiation factor 3): PMID 22613031
- GSR (glutathione-disulfide reductase): PMID 19874808
- IL6 (interleukin 6): PMID 19874808
- INS (insulin): PMID 15628829
- KNG1 (kininogen 1): PMID 9719496
- METTL14 (methyltransferase 14, N6-adenosine-methyltransferase non-catalytic subunit): PMID 34648132
- OXT (oxytocin/neurophysin I prepropeptide): PMID 5067144, 5538905
- POMC (proopiomelanocortin): PMID 1459535, 4327920, 8562174
- PTGS2 (prostaglandin-endoperoxide synthase 2): PMID 11820457
- PTHLH (parathyroid hormone like hormone): PMID 25035110
- SLC9A1 (solute carrier family 9 member A1): PMID 20553904
- SLC9A2 (solute carrier family 9 member A2): PMID 20553904
- SLC9A3 (solute carrier family 9 member A3): PMID 20553904
- TAC1 (tachykinin precursor 1): PMID 7508328
- TNF (tumor necrosis factor): PMID 19874808
- VIP (vasoactive intestinal peptide): PMID 7508328

Therapeutic target genes (8):
- AHR (aryl hydrocarbon receptor): PMID 36093370
- AMN (amnion associated transmembrane protein): PMID 17698245
- APOA1 (apolipoprotein A1): PMID 20972769
- IL11 (interleukin 11): PMID 17980069
- IL33R (interleukin 33 receptor): PMID 40097042
- MAP2K6 (mitogen-activated protein kinase kinase 6): PMID 21544193
- SPX (spexin hormone): PMID 40320895
- STAT6 (signal transducer and activator of transcription 6): PMID 15306842
